neuron cell-cell adhesion (GO:0007158)
Drosophila melanogaster, FlyEnrichr library GO Biological Process GeneRIF Predicted zscore

Set type: genes predicted for the term from their co-expression with genes already linked to it

Genes (69):
- 18w (18 wheeler)
- Ace (Acetylcholine esterase)
- Actbeta (Activin-beta)
- Ada2a (transcriptional Adaptor 2a)
- AGO1 (Argonaute-1)
- aPKC (atypical protein kinase C)
- bchs (blue cheese)
- beta-Spec (beta Spectrin)
- CadN (Cadherin-N)
- Cadps (Calcium-dependent secretion activator)
- CaMKII (Calcium/calmodulin-dependent protein kinase II)
- chn (charlatan)
- ci (cubitus interruptus)
- Cip4 (Cdc42-interacting protein 4)
- Cirl (Calcium-independent receptor for alpha-latrotoxin)
- dally (division abnormally delayed)
- dlg1 (discs large 1)
- drl (derailed)
- Dys (Dystrophin)
- EcR (Ecdysone receptor)
- elav (embryonic lethal abnormal vision)
- emc (extra macrochaetae)
- Eph (Eph receptor tyrosine kinase)
- Ephrin (ephrin)
- esn (espinas)
- ewg (erect wing)
- exd (extradenticle)
- gogo (golden goal)
- hbs (hibris)
- heph (hephaestus)
- Khc-73 (Kinesin heavy chain 73)
- kug (kugelei)
- Lar (Leukocyte-antigen-related-like)
- Lrrk (Leucine-rich repeat kinase)
- mGluR (metabotropic Glutamate Receptor)
- miple1 (midkine and pleiotrophin 1)
- Nep3 (Neprilysin 3)
- Nf1 (Neurofibromin 1)
- Nrg (Neuroglian)
- ogre (optic ganglion reduced)
- pan (pangolin)
- Pcf11 (Pcf11 cleavage and polyadenylation factor subunit)
- PIP4K (Phosphatidylinositol 5-phosphate 4-kinase)
- PlexA (Plexin A)
- PlexB (Plexin B)
- Pur-alpha (Purine-rich binding protein-alpha)
- repo (reversed polarity)
- rhea (rhea)
- Schip1 (Schwannomin interacting protein 1)
- Sema1a (Semaphorin 1a)
- Sema2b (Semaphorin 2b)
- Shal (Shaker cognate l)
- sinu (sinuous)
- sli (slit)
- stan (starry night)
- Sxl (Sex lethal)
- Syt4 (Synaptotagmin 4)
- TBPH (TAR DNA-binding protein-43 homolog)
- Ten-a (Tenascin accessory)
- ths (thisbe)
- trio (trio)
- unc-104 (uncoordinated-104)
- unc-13 (unc-13)
- unc-5 (unc-5)
- vari (varicose)
- wit (wishful thinking)
- wnd (wallenda)
- zfh2 (Zn finger homeodomain 2)
- Zyx (Zyxin)
